Organism: Homo sapiens
Source: Harmonizome dataset GeneSigDB Published Gene Signatures
Set type: PubMedID
Association: gene-PubMedID associations by PubMedID of publication reporting gene signature
Measurement: association by data aggregation

Genes (125):
ABHD16A, ACOD1, ACP5, ADAM8, AOAH, APOC2, ARG1, ARG2, BTG1, CASP12, CASP4, CASP8, CCL2, CCL5, CCL7, CCR1, CCR2, CCR5, CD2, CD3D, CD44, CD53, CD6, CEBPB, CLEC4D,
CSF2RB, CSF2RBP1, CTSC, CXCL1, CXCL10, CXCL9, CYTIP, DAB2, EIF4EBP1, F10, FCGR1A, FCGR2B, FES, FPR2, GBP2, GCH1, GZMB, GZMH, HCK, HCLS1, HK2, HLA-DMB, HLA-DQB1, HLA-E, HMGB2,
HP, HPGD, IFI16, IFIT1, IFIT2, IFIT3, IKBKE, IL18BP, IL1A, IL1B, IL1R2, IL1RN, IL4R, IL6, IL7R, INPP5D, IRF1, IRF7, IRGM, ISG15, ITGAM, JUNB, LCP1, LCP2, LGALS3,
LILRA6, LILRB3, LILRB4, LRRFIP1, MKI67, MMP12, MMP8, MYD88, NAMPT, NAPSA, NCF1, NCF2, NCF4, NFATC1, NMI, OR2V1, PLAUR, PLEKHO1, PNP, PSMB8, PSMB9, PTPN1, PTPN22, PTPRC, PTX3,
RAB3D, S100A11, SAA2, SAA3P, SAMHD1, SERPINE1, SLA, SOCS1, SOCS3, SPI1, SPINT1, SRGN, STAT1, TAP1, TAP2, TCIRG1, TGFB1, TGFBI, TIMP1, TLR6, TNFRSF1B, UPP1, VAV1, WAS, ZAP70

Set: 12446012-Table2
Study: PMID:12446012
Link: http://genesigdb.org/genesigdb/signaturedetail.jsp?signatureId=12446012-Table2
